# TBA (M242)

Organism: Homo sapiens
Source: Blood transcription modules (Li and others, 2014)

Genes (11):
SNX14, MAP3K2, CREBBP, DYRK1A, STRN3, RASA2, REL, SNX13, MED1, ACAP2, FBXW7
